Gene set: oxaliplatin
Species: Homo sapiens
Database: Harmonizome dataset CTD Gene-Chemical Interactions
Description: A platinum coordination entity that has formula C6H14N2.C2O4.Pt. (Chemical Entities of Biological Interest Ontology, CHEBI_31941)
Link: http://ctdbase.org/detail.go?type=chem&acc=C030110
Set type: chemical
Association: gene-chemical associations by manual literature curation
Measurement: association by literature curation

Genes (79):
AKT1, ARL6IP5, ATF2, ATOX1, ATP7A, ATP7B, BAX, BCL2, BCL2L1, BIRC5, BRCA1, CALB2, CASP3, CASP8, CAT, CCNA2, CCNB1, CCND1, CCNE1, CCS, CDA, CDK1, CDK2, CDKN1A, CDKN1B,
CFLAR, CHEK2, COX17, CXCR1, DPYD, DUT, EGFR, ERCC1, ERCC2, ERCC4, ERCC6, FLT1, GADD45A, GSTP1, H2AX, HES1, JUN, MAPK1, MAPK3, MCL1, MSH3, MT2A, MTOR, MYC, NCSTN,
NFIB, NOTCH1, NRP1, PARP1, PDF, PGF, PMAIP1, PSEN1, RB1, S100P, SAT1, SLC31A1, SMOX, SP1, SRC, SRPK1, STAT6, TAC1, TLR4, TNFSF10, TOP1, TP53, TP53BP1, TXNRD1, TYMP,
TYMS, VEGFA, VEGFC, XRCC1
